Organism: Homo sapiens
Source: KEA3, PhosphoNetworks.rawKSI library
Content: substrates found on protein microarrays (PhosphoNetworks)

Substrates (28):
- CSNK1G2 (casein kinase 1 gamma 2)
- CSRP3 (cysteine and glycine rich protein 3)
- ECHS1 (enoyl-CoA hydratase, short chain 1)
- EIF2AK2 (eukaryotic translation initiation factor 2 alpha kinase 2)
- EXOSC7 (exosome component 7)
- EZH1 (enhancer of zeste 1 polycomb repressive complex 2 subunit)
- FAM110D (family with sequence similarity 110 member D)
- HLCS (holocarboxylase synthetase)
- HOXC8 (homeobox C8)
- MCUB (mitochondrial calcium uniporter dominant negative subunit beta)
- MSRB3 (methionine sulfoxide reductase B3)
- MTA1 (metastasis associated 1)
- MYRF (myelin regulatory factor)
- NDUFB4 (NADH:ubiquinone oxidoreductase subunit B4)
- NEUROD1 (neuronal differentiation 1)
- OTUD7B (OTU deubiquitinase 7B)
- PDS5A (PDS5 cohesin associated factor A)
- PLG (plasminogen)
- RAP1A (RAP1A, member of RAS oncogene family)
- RSBN1 (round spermatid basic protein 1)
- RUNX1T1 (RUNX1 partner transcriptional co-repressor 1)
- SOX10 (SRY-box transcription factor 10)
- SUCLG1 (succinate-CoA ligase GDP/ADP-forming subunit alpha)
- TBC1D10B (TBC1 domain family member 10B)
- TOX (thymocyte selection associated high mobility group box)
- UHMK1 (U2AF homology motif kinase 1)
- WDR45B (WD repeat domain 45B)
- ZNF485 (zinc finger protein 485)

Kinase: DSTYK (dual serine/threonine and tyrosine protein kinase)
